Organism: Caenorhabditis elegans
Source: WormEnrichr library GO Biological Process AutoRIF
Set type: genes linked to the term through PubMed papers that mention both

Genes (24):
alg-1, ccf-1, cids-2, daf-4, daf-7, dlk-1, gld-2, gld-3, gpd-2, gpd-3, mai-1, mes-6, mrpl-36, neg-1, pos-1, qua-1, rnst-2, ser-2, ser-5, sig-7, skn-1, ssup-72, sydn-1, unc-44

Set: RNA 3'-end processing (GO:0031123)
